GO term: proteasome core complex, beta-subunit complex
Species: Saccharomyces cerevisiae S288C
Database: Gene Ontology annotations
Description: The proteasome core subcomplex that constitutes the two inner rings of the proteasome core complex. An example of this component is found in Mus musculus.
Identifier: GO:0019774
Parent terms: is a protein-containing complex; part of intracellular anatomical structure; part of proteasome core complex
Aspect: cellular component
Evidence codes: IBA biological aspect of ancestor; IDA direct assay; IEA electronic annotation

Genes annotated directly (7):
- PRE4 (proteasome core particle subunit beta 7): part of, IDA PMID:9087403; IBA; IEA
- PRE7 (proteasome core particle subunit beta 6): part of, IDA PMID:9087403; IBA; IEA
- PRE3 (proteasome core particle subunit beta 1): part of, IDA PMID:9087403; IBA; IEA
- PRE2 (proteasome core particle subunit beta 5): part of, IDA PMID:9087403; IBA; IEA
- PUP1 (proteasome core particle subunit beta 2): part of, IDA PMID:9087403; IBA; IEA
- PUP3 (proteasome core particle subunit beta 3): part of, IDA PMID:9087403; IEA; IBA
- PRE1 (proteasome core particle subunit beta 4): part of, IDA PMID:9087403; IBA; IEA
